SPATA3 (Homo sapiens): relations recorded in curated interaction databases

SPATA3 interacts with CYSRT1 (BioGRID) [PMID 32296183]; EFEMP2 (BioGRID) [PMID 32296183]; KRTAP10-1 (BioGRID) [PMID 32296183]; KRTAP10-11 (BioGRID) [PMID 32296183]; KRTAP10-3 (BioGRID) [PMID 25416956]; KRTAP10-5 (BioGRID) [PMID 25416956]; KRTAP10-6 (BioGRID) [PMID 32296183]; KRTAP10-7 (BioGRID) [PMID 25416956]; KRTAP10-8 (BioGRID) [PMID 25416956, 32296183]; KRTAP10-9 (BioGRID) [PMID 25416956, 32296183]; KRTAP12-2 (BioGRID) [PMID 32296183]; KRTAP12-3 (BioGRID) [PMID 32296183]; KRTAP2-3 (BioGRID) [PMID 32296183]; KRTAP2-4 (BioGRID) [PMID 32296183]; KRTAP4-12 (BioGRID) [PMID 25416956]; KRTAP4-2 (BioGRID) [PMID 25416956]; KRTAP5-7 (BioGRID) [PMID 32296183]; KRTAP5-9 (BioGRID) [PMID 32296183]; KRTAP9-2 (BioGRID) [PMID 32296183]; MDFI (BioGRID) [PMID 25416956]; VWC2L (BioGRID) [PMID 32296183]; ZNF330 (BioGRID) [PMID 32296183].